# cellular response to isoquinoline alkaloid (GO:0071317)

Organism: Mus musculus
Source: miEAA, GO Annotations indirect mature

microRNAs (11):
- mmu-miR-132-3p
- mmu-miR-136-5p
- mmu-miR-149-5p
- mmu-miR-181a-5p
- mmu-miR-22-3p
- mmu-miR-223-3p
- mmu-miR-30e-5p
- mmu-miR-324-3p
- mmu-miR-362-5p
- mmu-miR-669f-3p
- mmu-miR-7b-5p
